microRNA set: Chorioamnionitis
Species: Homo sapiens
Database: miEAA, MNDR precursor

microRNAs (1):
- hsa-let-7i
